HYPOTAURINE
Homo sapiens, Probes & Drugs

Targets (6):
- BLM (BLM RecQ like helicase): biochemical pActivity 8.49
- KMT2A (lysine methyltransferase 2A): biochemical pActivity 4.4
- LMNA (lamin A/C): biochemical pActivity 5.2
- MAPT (microtubule associated protein tau): biochemical pActivity 5.95
- MEN1 (menin 1): biochemical pActivity 4.4
- TSHR (thyroid stimulating hormone receptor): biochemical pActivity 5.2
